Organism: Homo sapiens
Source: miEAA, NPInter mature

microRNAs (1):
hsa-miR-24-2-5p

microRNA set: RMI2
